# HOMER1

Organism: Homo sapiens
Source: Enrichr library BioPlex 2017
Set type: proteins that physically interact with the named protein or belong to its complex
Resource: http://bioplex.hms.harvard.edu/

Genes (23):
ACTBL2, CEP72, COLEC12, CSPP1, DBN1, EEF1A2, EMILIN1, FBXO28, FRYL, GRAMD2B, HOMER2, HOMER3, IFT57, KIF2B, KIF5B, MIS18A, NUP54, SPTBN4, SYCE3, TCP10L, TP53BP2, TPM1, TRAF5
